Gene list: CAROTID INTIMA MEDIA THICKNESS
Species: Homo sapiens
Database: Enrichr library GWAS Catalog 2025
Set type: genes mapped to variants associated with a trait
Resource: https://www.ebi.ac.uk/gwas

Genes (27):
AIG1, LRIG1, PIK3CG, APOE, PCDH15, NEK11, ZHX2, CBFA2T3, LDLR, AGL, EBF1, ATG4B, MCPH1, SIGLEC6, GALNT2, NEUROG3, DLEC1, VTI1A, APOB, APOC1, PCDHGA1, PRAG1, DNAAF2, GBP3, SLC17A4,
PINX1, EDNRA
